# U1 snRNA binding

Organism: Caenorhabditis elegans
Source: Gene Ontology annotations
Aspect: molecular function
Evidence codes: IBA biological aspect of ancestor; IEA electronic annotation

Binding to a U1 small nuclear RNA (U1 snRNA).

Genes annotated directly (4):
- rnp-2 (RRM domain-containing protein): enables, IBA
- rnp-7 (U1 small nuclear ribonucleoprotein 70 kDa): enables, IEA; IBA
- rnp-3 (RRM domain-containing protein): enables, IBA
- snrp-3 (U1 small nuclear ribonucleoprotein C): enables, IEA

Identifier: GO:0030619
Parent terms: is a snRNA binding
